GO0008543 fibroblast growth factor receptor signaling pathway
Rattus norvegicus, miEAA, miRWalk GO mature

microRNAs (11):
rno-miR-322-5p, rno-miR-133a-3p, rno-miR-494-3p, rno-miR-214-3p, rno-miR-320-3p, rno-miR-30c-5p, rno-miR-331-3p, rno-miR-290, rno-miR-99a-5p, rno-miR-9a-5p, rno-miR-133b-3p
